Compound: ripazepam
Species: Rattus norvegicus
Database: DrugCentral

Targets (16):
- Gabrg1 (gamma-aminobutyric acid type A receptor subunit gamma 1): pIC50 6.17; ion channel
- Gabrg2 (gamma-aminobutyric acid type A receptor subunit gamma 2): pIC50 6.17; ion channel
- Gabra3 (gamma-aminobutyric acid type A receptor subunit alpha 3): pIC50 6.17; ion channel
- Gabrd (gamma-aminobutyric acid type A receptor subunit delta): pIC50 6.17; ion channel
- Gabrq (gamma-aminobutyric acid type A receptor subunit theta): pIC50 6.17; ion channel
- Gabrb3 (gamma-aminobutyric acid type A receptor subunit beta 3): pIC50 6.17; ion channel
- Gabrb2 (gamma-aminobutyric acid type A receptor subunit beta 2): pIC50 6.17; ion channel
- Gabra5 (gamma-aminobutyric acid type A receptor subunit alpha 5): pIC50 6.17; ion channel
- Gabrg3 (gamma-aminobutyric acid type A receptor subunit gamma 3): pIC50 6.17; ion channel
- Gabrb1 (gamma-aminobutyric acid type A receptor subunit beta1): pIC50 6.17; ion channel
- Gabra6 (gamma-aminobutyric acid type A receptor subunit alpha6): pIC50 6.17; ion channel
- Gabrp (gamma-aminobutyric acid type A receptor subunit pi): pIC50 6.17; ion channel
- Gabra2 (gamma-aminobutyric acid type A receptor subunit alpha 2): pIC50 6.17; ion channel
- Gabra1 (gamma-aminobutyric acid type A receptor subunit alpha 1): pIC50 6.17; ion channel
- Gabre (gamma-aminobutyric acid type A receptor subunit epsilon): pIC50 6.17; ion channel
- Gabra4 (gamma-aminobutyric acid type A receptor subunit alpha 4): pIC50 6.17; ion channel
